# STX1A

Organism: Homo sapiens
Source: Harmonizome dataset Pathway Commons Protein-Protein Interactions
Set type: interacting protein
Association: protein-protein associations from low-throughput or high-throughput protein-protein interaction data
Measurement: association by data aggregation

syntaxin 1A (brain). This gene encodes a member of the syntaxin superfamily. Syntaxins are nervous system-specific proteins implicated in the docking of synaptic vesicles with the presynaptic plasma membrane. Syntaxins possess a single C-terminal transmembrane domain, a SNARE [Soluble NSF (N-ethylmaleimide-sensitive fusion protein)-Attachment protein REceptor] domain (known as H3), and an N-terminal regulatory domain (Habc). Syntaxins bind synaptotagmin in a calcium-dependent fashion and interact with voltage dependent calcium and potassium channels via the C-terminal H3 domain. This gene product is a key molecule in ion channel regulation and synaptic exocytosis. Alternatively spliced transcript variants encoding different isoforms have been found for this gene.[provided by RefSeq, Sep 2009] (NCBI Entrez Gene Database, 6804)

Genes (208):
ABCC9, ALDOC, APBA1, ATP2B1, ATP2B2, ATP2B3, ATP2B4, ATP4B, ATP6V1B1, BASP1, CA4, CACNA1A, CACNA1B, CACNA1C, CACNA1D, CACNA1E, CACNA2D2, CACNA2D3, CACNB1, CACNB2, CACNB3, CACNB4, CACNG2, CACNG4, CATSPER1,
CATSPER2, CATSPER3, CATSPER4, CATSPERB, CATSPERD, CATSPERG, CCSER2, CD59, CDK5, CFTR, CHRM2, CHRM4, CHRNA1, CLIC2, CLTC, CNGA1, CNGB1, CNP, CNTN1, COX5A, COX5B, COX6A1, COX6B1, COX6C, CPLX1,
CPLX2, CSNK2A1, CSNK2A2, CYC1, DAPK1, DIRAS2, DNAJC5, DPYSL2, EPB41L3, FBN2, FKBP1B, GAD1, GAD2, GFAP, GNAI1, GNAI2, GNAI3, GNAO1, GNAT2, GNAZ, GNB1, GNB2, GPM6A, GRM2, GRM3,
HSPA8, HTR3A, HTR3B, HTR3C, HTR3D, HTT, INS, ITPR1, ITPR2, ITPR3, KCNB1, KIF5B, LANCL1, MCOLN1, MCOLN2, MCOLN3, MDM2, NAPA, NAPB, NDUFA13, NDUFA9, NDUFB10, NDUFB9, NDUFS1, NDUFS3,
NDUFS5, NDUFV1, NEGR1, NPTN, NRF1, NSF, NTM, OPCML, ORAI1, P2RX1, PLP1, PPP1CA, PRNP, PSEN1, PSMA3, RAB27A, RAB3A, RAB3GAP2, RAC1, RIMS1, RNF40, RYR1, RYR2, RYR3, SCNN1A,
SCNN1B, SCNN1G, SDCBP, SEC22B, SEPTIN2, SEPTIN5, SEPTIN7, SIRPA, SLC17A7, SLC18A2, SLC18A3, SLC25A12, SLC32A1, SLC6A1, SLC6A2, SLC6A3, SLC6A4, SLC6A5, SLC6A9, SNAP23, SNAP25, SNAP29, SNPH, SRI, STIM1,
STX1B, STX8, STXBP1, STXBP2, STXBP5, STXBP6, SYBU, SYP, SYT1, SYT2, SYT4, SYT7, SYTL4, THY1, TPCN1, TPCN2, TPP1, TRDMT1, TRDN, TRPA1, TRPC1, TRPC3, TRPC4, TRPC4AP, TRPC5,
TRPC6, TRPC7, TRPM1, TRPM2, TRPM3, TRPM6, TRPM7, TRPM8, TRPV1, TRPV2, TRPV3, TRPV4, TRPV5, TRPV6, TXLNA, TXLNB, UNC13B, UQCRC1, UQCRC2, UQCRH, VAMP1, VAMP2, VAMP5, VAMP7, VAMP8,
VAPB, VDAC1, VDAC2, VDAC3, VIM, VPS11, VPS18, YWHAG

Link: http://www.ncbi.nlm.nih.gov/gene/6804
